# retinol

Organism: Homo sapiens
Source: DrugCentral

Targets (13):
- ALDH1A1 (aldehyde dehydrogenase 1 family member A1): enzyme
- RBP1 (retinol binding protein 1): cytosolic other
- RDH12 (retinol dehydrogenase 12): enzyme
- RBP3 (retinol binding protein 3): surface antigen
- RBP2 (retinol binding protein 2): cytosolic other
- ALDH1A2 (aldehyde dehydrogenase 1 family member A2): enzyme
- RDH13 (retinol dehydrogenase 13): enzyme
- RBP7 (retinol binding protein 7): cytosolic other
- RLBP1 (retinaldehyde binding protein 1): transporter
- RDH5 (retinol dehydrogenase 5): enzyme
- RBP5 (retinol binding protein 5): cytosolic other
- NR2C2 (nuclear receptor subfamily 2 group C member 2): agonist; pEC50 4.71; nuclear other
- RBP4 (retinol binding protein 4): pKd 6.74; secreted
